Organism: Mus musculus
Source: miEAA, miRPathDB GO Cellular component mature

microRNAs (4):
- mmu-miR-1839-5p
- mmu-miR-196b-5p
- mmu-miR-331-5p
- mmu-miR-196a-5p

microRNA set: cytosolic ribosome
